# Kinome_2066

Organism: Homo sapiens
Source: DSigDB
Evidence: kinase inhibitor profiling, Roche panel

Targets (1):
- CDC7 (cell division cycle 7): Ki 5.01187 nM
